Disease: Arboleda-Tham syndrome
Species: Drosophila melanogaster
Database: Alliance of Genome Resources disease annotations
Description: An autosomal dominant intellectual developmental disorder that has material basis in an autosomal dominant mutation of the KAT6A gene on chromosome 8p11.21.
Identifier: DOID:0070062
Synonyms: ARTHS; autosomal dominant intellectual disability-craniofacial anomalies-cardiac defects syndrome; autosomal dominant mental retardation 32; autosomal dominant non-syndromic intellectual disability 32; KAT6A-RELATED CONDITION; KAT6A-RELATED DISORDERS
Parent terms: is a autosomal dominant intellectual developmental disorder; is a microcephaly; is a syndrome; is a Multiple Abnormalities; is a Developmental Disabilities
Evidence codes: IEA electronic annotation

Associated genes (1):
- enok (enoki mushroom): implicated via orthology, IEA based on KAT6A (Hsa)
